Gene list: sulfonylurea
Species: Homo sapiens
Database: Harmonizome dataset GeneRIF Biological Term Annotations
Set type: biological term
Association: gene-biological term associations from literature-supported statements describing functions of genes
Measurement: association by literature curation

Genes (13):
GIPR, HNF1A, GCKR, STX1A, ABCC8, VPS13C, ABCC9, GCK, ABCB6, NOS1AP, KCNJ11, ADCY5, DPP4
